Compound: DEBROMOHYMENIALDISINE
Species: Homo sapiens
Database: Probes & Drugs

Targets (11):
- CCNB1 (cyclin B1): biochemical pActivity 6.6
- CCNB2 (cyclin B2): biochemical pActivity 6.6
- CCNB3 (cyclin B3): biochemical pActivity 6.6
- CDK1 (cyclin dependent kinase 1): biochemical pActivity 6.6
- CDK5 (cyclin dependent kinase 5): biochemical pActivity 6.95
- CDK5R1 (cyclin dependent kinase 5 regulatory subunit 1): biochemical pActivity 6.95
- CHEK1 (checkpoint kinase 1): inhibitor; biochemical pActivity 6.14
- CHEK2 (checkpoint kinase 2): inhibitor; biochemical pActivity 6.74
- MAP2K1 (mitogen-activated protein kinase kinase 1): biochemical pActivity 6.05
- MAPK1 (mitogen-activated protein kinase 1): inhibitor; biochemical pActivity 6.08
- RAF1 (Raf-1 proto-oncogene, serine/threonine kinase): biochemical pActivity 6.05
